Transcription factor: ZNF445 (zinc finger protein 445)
Species: Homo sapiens
Database: TransmiR v3, ChIP-seq

Level 1: binding at a predicted promoter (10):
hsa-mir-941-1, hsa-mir-941-2, hsa-mir-4773-2, hsa-mir-3675, hsa-mir-941-3, hsa-mir-12136, hsa-mir-6846, hsa-mir-2392, hsa-mir-941-5, hsa-mir-941-4

Level 2: binding at a promoter supported by high-throughput data (1):
- hsa-mir-612
